Organism: Homo sapiens
Source: miEAA, NPInter mature

microRNAs (9):
hsa-miR-106a-3p, hsa-miR-10a-3p, hsa-miR-10b-3p, hsa-miR-214-5p, hsa-miR-224-5p, hsa-miR-299-3p, hsa-miR-346, hsa-miR-486-3p, hsa-miR-542-3p

microRNA set: RP11-282O18.3
